Organism: Homo sapiens
Source: ChEA3, GTEx co-expression library
Content: the 300 genes whose expression follows the factor's most closely across GTEx samples

Co-expressed genes (300):
DRD3, ANKRD63, LAMP5, ARPP21, HTR2C, SYNPR, NCDN, PDYN, GPR149, SLC32A1, GPR101, AKAP5, C4orf50, GNAL, GPR52, GPR6, RGS8, CAMKV, PTPN5, HTR6, NSG2, GAD2, CACNA1E, LINC01616, SOWAHA,
GABRA5, TMBIM7P, LINC02525, DRD1, KCNA4, IMPG1, SOX1-OT, OTOF, MAPK1, KCTD4, GABRA4, SH2D5, DCTN1-AS1, HTR1D, LINC02346, DLX6, LINC01551, PENK, ANKRD34B, DGKB, ARPP19, B3GALT5-AS1, ACTR3B, GNG7, LINC00523,
RPRML, THRA, INSYN2A, PRMT8, JAKMIP1, OBSCN-AS1, LRRC7, CYP46A1, PPP1R1B, SV2C, WNT1, RESP18, CACNG4, LINC02304, ST8SIA3, LRRTM1, C1QTNF4, PCP4, EFNB3, PPP3CA, LINC01250, LINC02299, CNMD, OPRK1, SORCS3,
GRIN2B, LINC00290, RAPGEF4-AS1, NECAB2, GPR139, SIX3-AS1, PLPPR1, ELMOD1, KCNH4, WNT8A, ANO3, PDE1B, CXXC4-AS1, FBXL16, CFAP20DC-AS1, KIRREL3, SP9, CENPVL1, TSPAN7, ANKS1B, YJEFN3, DACH2, ABI2, CENPVL3, ARF3,
PCDHGC5, MZT1, KHDRBS2, SEZ6, RAB40B, COCH, PIANP, KCNIP1, GPC5, LMF1, FAT3, NETO2, STRIP2, SYNDIG1L, SHISA7, PPP1R16B, SHISA9, GABRB1, GRM5, PDE7B, PRKCG, ARHGEF9, TMEM158, CTXN1, CHRM4,
HPCA, SLC1A2, FAM171A1, FRRS1L, PLPPR4, HS6ST2, GABRB3, ATP2B1-AS1, RGS14, MTNR1B, BCR, WNT10B, PCP4L1, LRRTM3, SLC35D3, HRH3, CDH9, PCDH11X, CRYM, PPP2R2B, BAIAP2-DT, GPR12, LGI1, KCNQ3, SLC25A23,
ATP2B1, INHBA-AS1, ICAM5, ARNT2, RGS20, PLPPR3, GPR88, SPEF1, PPP4R4, CELF5, ADISSP, RIMS4, DACT2, TUNAR, GABBR1, CAMK1G, ANKRD34C-AS1, PPP3R1, TCAF1, PSD, NGEF, SIX3, KNCN, CDH8, SMIM45,
LMTK3, GABRA2, HSPBP1, RGS7, JPH4, DTNBP1, AKAP11, AJAP1, HS3ST5, LINC01122, FAM237A, CSRNP3, CSMD3, ASTN1, SNX32, CLVS1, GPR158-AS1, GAD1, LINC01951, C6orf141, GRM3, PCDH10, LRRN1, DLG4, SIPA1L1,
FAM171B, DLGAP3, PCDH8, EPHX4, KLHL35, SCN3A, MYT1L, GPR27, ADORA2A, KCNF1, FOXG1, AP1S1, PJA1, NETO1, LMO3, MIR770, VSTM2A, KCNK4, KCTD17, LZTS1, NDST3, SPRYD3, CPNE5, RIC8B, PRKCB,
PRKACB, KHDC1L, ADGRB2, MMD, GRIA2, WASF1, ATP9A, TAC1, NCAN, LRRC10B, GSG1L, CDK17, DLL3, HCN2, GUCY1B1, SNTG1, PPP2R2C, LRTM2, CPE, EFR3B, PLPPR5, ADAM23, C2orf80, SYT11, LINGO3,
KLF16, HPCAL4, LRRTM2, FRMPD4, DOCK4, SNN, CCDC106, HABP4, CNNM1, RGS9, HAR1B, PTPRN2, CGREF1, TOMM70, PHACTR1, PTPRO, DCX, CALB1, ABAT, PREPL, RAP1GAP, GRIA3, PNMA2, PDPK1, SCN2B,
SLC9A6, CDH4, PDE10A, PHYHIP, BTBD9, CDK5, IDS, ASPNAT, NSF, BLCAP, SUGT1P3, DRD2, ITFG1, CSMD2, CRACDL, RASD2, FKBP1B, LRRC4C, ASIC1, NRSN1, CALM3, ADGRB3, ACBD7, MIR9-2HG, GNAO1

Transcription factor: POU3F4 (POU class 3 homeobox 4)
